PI3Kδ-IN-5
Homo sapiens, Probes & Drugs

Targets (9):
- CSNK1G3 (casein kinase 1 gamma 3): biochemical pActivity 6.34
- DYRK1A (dual specificity tyrosine phosphorylation regulated kinase 1A): biochemical pActivity 6.85
- DYRK1B (dual specificity tyrosine phosphorylation regulated kinase 1B): biochemical pActivity 6.48
- HTR1A (5-hydroxytryptamine receptor 1A): biochemical pActivity 6.22
- PIK3CA (phosphatidylinositol-4,5-bisphosphate 3-kinase catalytic subunit alpha): biochemical pActivity 5.4
- PIK3CB (phosphatidylinositol-4,5-bisphosphate 3-kinase catalytic subunit beta): biochemical pActivity 4.7
- PIK3CD (phosphatidylinositol-4,5-bisphosphate 3-kinase catalytic subunit delta): biochemical pActivity 9.07
- PIK3CG (phosphatidylinositol-4,5-bisphosphate 3-kinase catalytic subunit gamma): biochemical pActivity 5.8
- PIK3R1 (phosphoinositide-3-kinase regulatory subunit 1): biochemical pActivity 9.07
